Organism: Drosophila melanogaster
Source: FlyEnrichr library GO Molecular Function 2018
Set type: genes annotated to a Gene Ontology molecular function

Genes (12):
mldr, Pop1, Pop4, Pop5, Rpp14a, Rpp14b, Rpp20, Rpp21, Rpp25, Rpp30, rswl, scu

Set: ribonuclease P activity (GO:0004526)
